Disease: hypoparathyroidism
Species: Xenopus laevis
Database: Alliance of Genome Resources disease annotations
Description: A parathyroid gland disease characterized by decreased function of parathyroid glands with underproduction of parathyroid hormone (PTH), leading to abnormally low ionized calcium levels in the blood.
Identifier: DOID:11199
Synonyms: idiopathic hypoparathyroidism
Parent terms: is a parathyroid gland disease
Child terms with annotated genes: hypoparathyroidism-retardation-dysmorphism syndrome (1); hypoparathyroidism-deafness-renal disease syndrome (2); autosomal dominant hypocalcemia 1 (1); familial isolated hypoparathyroidism (2); 22q11 Deletion Syndrome (8)
Evidence codes: IEA electronic annotation

Associated genes (5):
- gata3.S (GATA binding protein 3 S homeolog): implicated via orthology, IEA based on GATA3 (Hsa)
- tbce.L (tubulin folding cofactor E L homeolog): implicated via orthology, IEA based on TBCE (Hsa)
- gata3.L (GATA binding protein 3 L homeolog): implicated via orthology, IEA based on GATA3 (Hsa)
- tbx1.S (T-box 1 S homeolog): implicated via orthology, IEA based on TBX1 (Hsa)
- tbx1.L (T-box 1 L homeolog): implicated via orthology, IEA based on TBX1 (Hsa)

Further genes annotated to more specific terms (9):
- gcm2.S (glial cells missing homolog 2 S homeolog)
- dvl1.S (dishevelled segment polarity protein 1 S homeolog)
- casr.S (calcium-sensing receptor S homeolog)
- gcm2.L (glial cells missing homolog 2 L homeolog)
- arvcf.L (ARVCF, delta catenin family member L homeolog)
- ufd1.S (ubiquitin recognition factor in ER associated degradation 1 S homeolog)
- dvl1.L (dishevelled segment polarity protein 1 L homeolog)
- arvcf.S (ARVCF, delta catenin family member S homeolog)
- ufd1.L (ubiquitin recognition factor in ER associated degradation 1 L homeolog)
